Organism: Homo sapiens
Source: Enrichr library PFOCR Pathways 2023
Set type: genes read from a pathway figure of a published paper
Resource: https://pfocr.wikipathways.org/

Genes (19):
- CD4 (CD4 molecule)
- IL9 (interleukin 9)
- TLR4 (toll like receptor 4)
- TRAF6 (TNF receptor associated factor 6)
- TAB2 (TGF-beta activated kinase 1 (MAP3K7) binding protein 2)
- TIRAP (TIR domain containing adaptor protein)
- CTSK (cathepsin K)
- TLR6 (toll like receptor 6)
- CD14 (CD14 molecule)
- FADD (Fas associated via death domain)
- LBP (lipopolysaccharide binding protein)
- TLR9 (toll like receptor 9)
- CD6 (CD6 molecule)
- TRAF3 (TNF receptor associated factor 3)
- TLR3 (toll like receptor 3)
- CPO (carboxypeptidase O)
- TLR2 (toll like receptor 2)
- TOLLIP (toll interacting protein)
- TNF (tumor necrosis factor)

Gene list: PMC6111343 F7
Study: PMC6111343
